CCDC90B (Homo sapiens): relations recorded in curated interaction databases

CCDC90B interacts with ABCB7 (BioGRID) [PMID 32877691]; ACAD9 (BioGRID) [PMID 32877691]; ACAT1 (BioGRID) [PMID 32877691]; ACOT1 (BioGRID) [PMID 32877691]; ACOT2 (BioGRID) [PMID 32877691]; ACTBL2 (IntAct/BioGRID) [PMID 28514442]; AFG3L2 (BioGRID) [PMID 32877691]; AGR2 (IntAct/BioGRID/HPRD) [PMID 16169070]; AK4 (BioGRID) [PMID 32877691]; ALAS1 (BioGRID) [PMID 32877691]; ANXA7 (IntAct/BioGRID) [PMID 21900206]; ARL15 (IntAct/BioGRID/HPRD) [PMID 16169070]; ATAD3A (BioGRID) [PMID 32877691]; ATAD3B (BioGRID) [PMID 32877691]; ATP5F1B (BioGRID) [PMID 32877691]; ATP5F1D (BioGRID) [PMID 32877691]; ATP5MG (BioGRID) [PMID 32877691]; ATP5PB (BioGRID) [PMID 32877691]; ATP5PD (BioGRID) [PMID 32877691]; ATP5PF (BioGRID) [PMID 32877691]; ATP5PO (BioGRID) [PMID 32877691]; ATPAF1 (BioGRID) [PMID 32877691]; BCKDHA (BioGRID) [PMID 32877691]; BCS1L (BioGRID) [PMID 32877691]; BTBD2 (IntAct/BioGRID/HPRD) [PMID 16169070].
CCDC90B interacts with CAMLG (BioGRID) [PMID 32877691]; CDKN2B (IntAct/BioGRID/HPRD) [PMID 16169070]; CDKN2C (IntAct/BioGRID/HPRD) [PMID 16169070]; CHCHD3 (BioGRID) [PMID 32877691]; CLPX (BioGRID) [PMID 32877691]; COQ5 (BioGRID) [PMID 32877691]; COX15 (BioGRID) [PMID 32877691]; COX4I1 (BioGRID) [PMID 32877691]; COX5A (BioGRID) [PMID 32877691]; COX5B (BioGRID) [PMID 32877691]; CS (BioGRID) [PMID 32877691]; DAP3 (BioGRID) [PMID 32877691]; DBT (BioGRID) [PMID 32877691]; DCXR (BioGRID) [PMID 32877691]; DHX30 (BioGRID) [PMID 32877691]; DISC1 (IntAct) [PMID 31413325]; DLEU1 (IntAct/BioGRID/HPRD) [PMID 16169070]; DLST (BioGRID) [PMID 32877691]; DNM2 (IntAct/BioGRID) [PMID 21900206]; ECHS1 (BioGRID) [PMID 32877691]; ECSIT (BioGRID) [PMID 32877691]; EIF2S2 (IntAct/BioGRID/HPRD) [PMID 16169070]; ELAC2 (BioGRID) [PMID 32877691]; ERAL1 (BioGRID) [PMID 32877691]; ETFA (BioGRID) [PMID 32877691].
CCDC90B interacts with ETFB (BioGRID) [PMID 32877691]; FASTKD1 (BioGRID) [PMID 32877691]; FASTKD2 (BioGRID) [PMID 32877691]; FECH (BioGRID) [PMID 32877691]; FLOT1 (BioGRID) [PMID 32877691]; FLOT2 (BioGRID) [PMID 32877691]; FXYD6 (IntAct/BioGRID/HPRD) [PMID 16169070]; GATB (BioGRID) [PMID 32877691]; GFM1 (BioGRID) [PMID 32877691]; GLS (BioGRID) [PMID 32877691]; GLUD1 (BioGRID) [PMID 32877691]; GORASP2 (IntAct/BioGRID) [PMID 32296183]; GRPEL1 (BioGRID) [PMID 32877691]; GRSF1 (BioGRID) [PMID 32877691]; HADH (BioGRID) [PMID 32877691]; HADHA (BioGRID) [PMID 32877691]; HINT2 (BioGRID) [PMID 32877691]; HNF4A (BIND) [PMID 14988562]; HSPA4 (BioGRID) [PMID 35271311]; HSPD1 (BioGRID) [PMID 32877691]; IARS2 (BioGRID) [PMID 32877691]; IMMT (BioGRID) [PMID 32877691]; KAT5 (IntAct) [PMID 32814053]; KDM1A (IntAct/BioGRID/HPRD) [PMID 16169070]; KGD4 (BioGRID) [PMID 32877691].
CCDC90B interacts with LAMTOR1 (IntAct/BioGRID/HPRD) [PMID 16169070]; LARS2 (BioGRID) [PMID 32877691]; LETM1 (BioGRID) [PMID 32877691]; LMAN1 (BioGRID) [PMID 32877691]; LMO3 (IntAct) [PMID 32814053]; LONP1 (BioGRID) [PMID 32877691]; LRPPRC (BioGRID) [PMID 32877691]; LY6G5C (BioGRID) [PMID 32877691]; LYPLAL1 (BioGRID) [PMID 32877691]; MCUR1 (IntAct/BioGRID) [PMID 26186194, 28514442, 32877691, 33961781]; MDH2 (BioGRID) [PMID 32877691]; ME2 (BioGRID) [PMID 32877691]; MMAB (BioGRID) [PMID 32877691]; MMUT (BioGRID) [PMID 32877691]; MOB2 (IntAct/BioGRID) [PMID 32296183]; MRPL12 (BioGRID) [PMID 32877691]; MRPL19 (BioGRID) [PMID 32877691]; MRPL2 (BioGRID) [PMID 32877691]; MRPL20 (BioGRID) [PMID 32877691]; MRPL37 (BioGRID) [PMID 32877691]; MRPL4 (BioGRID) [PMID 32877691]; MRPL41 (BioGRID) [PMID 32877691]; MRPL43 (BioGRID) [PMID 32877691]; MRPL45 (BioGRID) [PMID 32877691]; MRPL46 (BioGRID) [PMID 32877691].
CCDC90B interacts with MRPL47 (BioGRID) [PMID 32877691]; MRPL48 (BioGRID) [PMID 32877691]; MRPL50 (BioGRID) [PMID 32877691]; MRPL53 (BioGRID) [PMID 32877691]; MRPS10 (BioGRID) [PMID 32877691]; MRPS14 (BioGRID) [PMID 32877691]; MRPS16 (BioGRID) [PMID 32877691]; MRPS17 (BioGRID) [PMID 32877691]; MRPS18B (BioGRID) [PMID 32877691]; MRPS18C (BioGRID) [PMID 32877691]; MRPS2 (BioGRID) [PMID 32877691]; MRPS22 (BioGRID) [PMID 32877691]; MRPS23 (BioGRID) [PMID 32877691]; MRPS24 (BioGRID) [PMID 32877691]; MRPS25 (BioGRID) [PMID 32877691]; MRPS26 (BioGRID) [PMID 32877691]; MRPS27 (BioGRID) [PMID 32877691]; MRPS28 (BioGRID) [PMID 32877691]; MRPS30 (BioGRID) [PMID 32877691]; MRPS31 (BioGRID) [PMID 32877691]; MRPS33 (BioGRID) [PMID 32877691]; MRPS34 (BioGRID) [PMID 32877691]; MRPS35 (BioGRID) [PMID 32877691]; MRPS5 (BioGRID) [PMID 32877691]; MRPS6 (BioGRID) [PMID 32877691].
CCDC90B interacts with MRPS7 (BioGRID) [PMID 32877691]; MRPS9 (BioGRID) [PMID 32877691]; MT-CO2 (BioGRID) [PMID 32877691]; MT-ND2 (BioGRID) [PMID 32877691]; MTIF2 (BioGRID) [PMID 32877691]; MTNAP1 (BioGRID) [PMID 32877691]; MTX2 (BioGRID) [PMID 32877691]; NACA (IntAct/BioGRID/HPRD) [PMID 16169070]; NDUFA12 (BioGRID) [PMID 32877691]; NDUFA13 (BioGRID) [PMID 32877691]; NDUFA2 (BioGRID) [PMID 32877691]; NDUFA5 (BioGRID) [PMID 32877691]; NDUFA6 (BioGRID) [PMID 32877691]; NDUFA7 (BioGRID) [PMID 32877691]; NDUFA8 (BioGRID) [PMID 32877691]; NDUFA9 (BioGRID) [PMID 32877691]; NDUFAB1 (BioGRID) [PMID 32877691]; NDUFAF1 (BioGRID) [PMID 32877691]; NDUFAF2 (BioGRID) [PMID 32877691]; NDUFAF3 (BioGRID) [PMID 32877691]; NDUFAF4 (BioGRID) [PMID 32877691]; NDUFAF5 (BioGRID) [PMID 32877691]; NDUFB10 (BioGRID) [PMID 32877691]; NDUFB8 (BioGRID) [PMID 32877691]; NDUFS1 (BioGRID) [PMID 32877691].
CCDC90B interacts with NDUFS2 (BioGRID) [PMID 32877691]; NDUFS3 (BioGRID) [PMID 32877691]; NDUFS4 (BioGRID) [PMID 32877691]; NDUFS5 (BioGRID) [PMID 32877691]; NDUFS6 (BioGRID) [PMID 32877691]; NDUFS7 (BioGRID) [PMID 32877691]; NDUFS8 (BioGRID) [PMID 32877691]; NDUFV1 (BioGRID) [PMID 32877691]; NDUFV2 (BioGRID) [PMID 32877691]; NDUFV3 (BioGRID) [PMID 32877691]; NFS1 (BioGRID) [PMID 32877691]; NIPSNAP1 (BioGRID) [PMID 32877691]; NIPSNAP3A (IntAct/BioGRID) [PMID 21900206]; NME4 (BioGRID) [PMID 32877691]; NNT (BioGRID) [PMID 32877691]; NUDT19 (BioGRID) [PMID 32877691]; OCIAD1 (BioGRID) [PMID 32877691]; OGDH (BioGRID) [PMID 32877691]; OXA1L (BioGRID) [PMID 32877691]; PAFAH1B3 (IntAct/BioGRID/HPRD) [PMID 16169070]; PAK4 (BioGRID) [PMID 36736316]; PAK5 (BioGRID) [PMID 36736316]; PAM16 (BioGRID) [PMID 32877691]; PCDHA4 (IntAct/BioGRID/HPRD) [PMID 16169070]; PDHA1 (BioGRID) [PMID 32877691].
CCDC90B interacts with PDK3 (BioGRID) [PMID 32877691]; PDPR (BioGRID) [PMID 32877691]; PDSS1 (BioGRID) [PMID 32877691]; PDSS2 (BioGRID) [PMID 32877691]; PHB1 (BioGRID) [PMID 32877691]; PHB2 (BioGRID) [PMID 32877691]; PIN1 (IntAct/BioGRID) [PMID 21900206]; PNP (IntAct/BioGRID/HPRD) [PMID 16169070]; PNPLA8 (BioGRID) [PMID 32877691]; POLDIP2 (BioGRID) [PMID 32877691]; POLG (BioGRID) [PMID 32877691]; PPIF (BioGRID) [PMID 32877691]; PRDX5 (IntAct/BioGRID/HPRD) [PMID 16169070]; PRORP (BioGRID) [PMID 32877691]; PSMD11 (IntAct/BioGRID/HPRD) [PMID 16169070]; PTAR1 (BioGRID) [PMID 32877691]; PTCD3 (BioGRID) [PMID 32877691]; PTPMT1 (BioGRID) [PMID 32877691]; PYCR1 (BioGRID) [PMID 32877691]; PYCR2 (BioGRID) [PMID 32877691]; RGL2 (IntAct/BioGRID/HPRD) [PMID 16169070]; RNF10 (IntAct/BioGRID/HPRD) [PMID 16169070]; RTN4IP1 (BioGRID) [PMID 32877691]; SAMM50 (BioGRID) [PMID 32877691]; SAT1 (IntAct/BioGRID/HPRD) [PMID 16169070].
CCDC90B interacts with SCO1 (BioGRID) [PMID 32877691]; SDHA (BioGRID) [PMID 32877691]; SDHAF2 (IntAct/BioGRID/HPRD) [PMID 16169070]; SERPINB9 (IntAct/BioGRID/HPRD) [PMID 16169070]; SETDB1 (IntAct) [PMID 32814053]; SHMT2 (BioGRID) [PMID 32877691]; SLC30A9 (BioGRID) [PMID 32877691]; SLIRP (BioGRID) [PMID 32877691]; SMN1 (IntAct/BioGRID) [PMID 21900206]; SMN2 (IntAct/BioGRID) [PMID 21900206]; STOML2 (BioGRID) [PMID 32877691]; SUCLA2 (BioGRID) [PMID 32877691]; TAC3 (IntAct/BioGRID/HPRD) [PMID 16169070]; TACO1 (BioGRID) [PMID 32877691]; TEFM (BioGRID) [PMID 32877691]; TIMM44 (BioGRID) [PMID 32877691]; TIMMDC1 (BioGRID) [PMID 32877691]; TK1 (IntAct/BioGRID/HPRD) [PMID 16169070, 21900206]; TNFAIP3 (BioGRID) [PMID 34839354]; TRAP1 (BioGRID) [PMID 32877691]; TRMT10C (BioGRID) [PMID 32877691]; TRMT5 (BioGRID) [PMID 32877691]; TSC22D1 (IntAct/BioGRID/HPRD) [PMID 16169070, 21900206]; VARS2 (BioGRID) [PMID 32877691]; VWA8 (BioGRID) [PMID 32877691].
CCDC90B interacts with YWHAG (IntAct) [PMID 32814053].